Organism: Mus musculus
Source: Mouse Genome Informatics, Mammalian Phenotype annotations of single-gene genotypes

Genes whose perturbation gives this phenotype (40):
- Abcc9 (ATP-binding cassette, sub-family C member 9): Abcc9<tm1Cfb>/Abcc9<tm1Cfb> PMID:12122112
- Ace (angiotensin I converting enzyme): Ace<tm8.1Keb>/Ace<tm8.1Keb> PMID:18158355; Ace<tm1Keb>/Ace<tm1Keb> PMID:18158355; Ace<tm9Keb>/Ace<tm9Keb> PMID:21115616
- Acta2 (actin alpha 2, smooth muscle, aorta): Acta2<tm1Rjs>/Acta2<tm1Rjs> PMID:11053242
- Adra1b (adrenergic receptor, alpha 1b): Adra1b<tm1Cta>/Adra1b<tm1Cta> PMID:9326654
- Adra2a (adrenergic receptor, alpha 2a): Adra2a<tm1Bkk>/Adra2a<tm1Bkk> PMID:10385696; Adra2a<tm1Lel>/Adra2a<tm1Lel> PMID:8670421
- Agtr1a (angiotensin II receptor, type 1a): Agtr1a<tm1Unc>/Agtr1a<tm1Unc> PMID:7724593; Agtr1a<tm1Unc>/Agtr1a<+> PMID:7724593; Agtr1a<tm1Unc>/Agtr1a<tm1Unc> PMID:18497303
- Agtr2 (angiotensin II receptor, type 2): Agtr2<tm1Gsb>/Y PMID:7477266; Agtr2<tm1Gsb>/Y PMID:10373225; Agtr2<tm1Tin>/Y PMID:15793237
- Alox15 (arachidonate 15-lipoxygenase): Alox15<tm1.2Nadl>/Alox15<tm1.2Nadl> PMID:24163073
- Aplnr (apelin receptor): Aplnr<tm1Afu>/Aplnr<tm1Afu> PMID:15087458
- Bach1 (BTB and CNC homology 1, basic leucine zipper transcription factor 1): Bach1<tm1Igar>/Bach1<tm1Igar> PMID:16824198
- Crhr2 (corticotropin releasing hormone receptor 2): Crhr2<tm1Klee>/Crhr2<tm1Klee> PMID:10742108
- Cyp19a1 (cytochrome P450, family 19, subfamily a, polypeptide 1): Cyp19a1<tm1Esi>/Cyp19a1<tm1Esi> PMID:15178650
- Drd2 (dopamine receptor D2): Drd2<tm1Low>/Drd2<tm1Low> PMID:11566895; Drd2<tm1Low>/Drd2<+> PMID:11566895
- F2r (coagulation factor II thrombin receptor): F2r<tm1Pago>/F2r<tm1Pago> PMID:9918574
- F2rl1 (F2R like trypsin receptor 1): F2rl1<tm1Bpd>/F2rl1<tm1Bpd> PMID:9918574
- Fbln5 (fibulin 5): Fbln5<tm1Eno>/Fbln5<tm1Eno> PMID:11805834
- Gucy1b1 (guanylate cyclase 1, soluble, beta 1): Gucy1b1<tm1.1Frb>/Gucy1b1<tm1.1Frb> PMID:17452643
- Hcrt (hypocretin): Hcrt<tm1Ywa>/Hcrt<tm1Ywa> PMID:12750151
- Irag1 (inositol 1,4,5-triphosphate receptor associated 1): Irag1<tm2.1Jens>/Irag1<tm2.1Jens> PMID:20080989
- Kcnn4 (potassium intermediate/small conductance calcium-activated channel, subfamily N, member 4): Kcnn4<tm1Rklr>/Kcnn4<tm1Rklr> PMID:16873714
- Kras (Kras proto-oncogene, GTPase): Kras<tm1(Hras)Rdl>/Kras<tm1(Hras)Rdl> PMID:15864294
- Lpar3 (lysophosphatidic acid receptor 3): Lpar3<tm1Jch>/Lpar3<tm1Jch> PMID:30804442
- Lpar4 (lysophosphatidic acid receptor 4): Lpar4<tm1Sati>/Lpar4<tm1Sati> PMID:30804442
- Lpar6 (lysophosphatidic acid receptor 6): Lpar6<tm1Dgen>/Lpar6<tm1Dgen> PMID:30804442
- Nedd4l (neural precursor cell expressed, developmentally down-regulated gene 4-like): Nedd4l<tm1.2Blyg>/Nedd4l<tm1.2Blyg> PMID:18524855
- Nos2 (nitric oxide synthase 2, inducible): Nos2<tm1Lau>/Nos2<tm1Lau> PMID:15971084
- Nos3 (nitric oxide synthase 3, endothelial cell): Nos3<tm1Plh>/Nos3<tm1Plh> PMID:9201025; Nos3<tm1Unc>/Nos3<tm1Unc> PMID:19036847; Nos3<tm1Unc>/Nos3<tm1Unc> PMID:15350840; 1 more
- Nppa (natriuretic peptide type A): Nppa<tm1Unc>/Nppa<tm1Unc> PMID:10848509
- Npr1 (natriuretic peptide receptor 1): Npr1<tm1Gar>/Npr1<tm1Gar> PMID:9287305
- Or51e1 (olfactory receptor family 51 subfamily E member 1): Or51e1<tm1Jplu>/Or51e1<tm1Jplu> PMID:38507492
- Pdc (phosducin): Pdc<tm1Luhe>/Pdc<tm1Luhe> PMID:19959875
- Pnmt (phenylethanolamine-N-methyltransferase): Pnmt<tm1(cre)Xbao>/Pnmt<tm1(cre)Xbao> PMID:17698731
- Poldip2 (polymerase (DNA-directed), delta interacting protein 2): Poldip2<Gt(IST12080D9)Tigm>/Poldip2<+> PMID:23825363
- Prkg1 (protein kinase, cGMP-dependent, type I): Prkg1<tm1Hfm>/Prkg1<tm1Hfm> PMID:9606187
- Slc4a7 (solute carrier family 4, sodium bicarbonate cotransporter, member 7): Slc4a7<Gt(40G1)Cmhd>/Slc4a7<Gt(40G1)Cmhd> PMID:21947296
- Smtn (smoothelin): Smtn<tm2Gve>/Smtn<tm2Gve> PMID:18678771
- Smyd3 (SET and MYND domain containing 3): Smyd3<em1Yzzh>/Smyd3<em1Yzzh> PMID:32779886
- Thbs1 (thrombospondin 1): Thbs1<tm1Hyn>/Thbs1<tm1Hyn> PMID:19284971
- Timp1 (tissue inhibitor of metalloproteinase 1): Timp1<tm1Pds>/Y PMID:23524300
- Timp3 (tissue inhibitor of metalloproteinase 3): Timp3<tm1Osya>/Timp3<tm1Osya> PMID:23524300

Further genes annotated to more specific terms (237):
5430431A17Rik Abcb10 Abcb4 Ace2 Acvrl1 Add2 Adh5 Adipoq Adm Adora2a Adora2b Adora3 Adra1a Adra1d Adrb2 Agt Agtrap Agxt2 Alpk3 Apela Apex1 Arhgap42 Arhgef12 Arl6 Arsb
Asb4 Asl Asnsd1 Atp2a2 Atp6ap2 Avpr1a B4galnt2 Bmal1 Brs3 Bsnd Cacna1b Cacnb3 Calca Cav1 Cd44 Cd47 Cdkn1c Chga Ckm Ckmt2 Clcn2 Clcnkb Clec1b Clmp Cnnm2
Cnnm4 Col3a1 Comt Corin Cth Ctsa Cul3 Cybb Cyp11b1 Cyp11b2 Cyp2c23 Cyp2j5 Cyp4a10 Cyp4a14 Dclre1c Ddah1 Ddc Dll1 Dnm1l Drd3 Drd5 Dusp1 Edn1 Ednrb Egfr
Egln3 Eln Ephx2 Esr2 Fbxw7as1 Fgf2 Fkbp1b Folh1 Fstl3 Galc Gata5 Gcm1 Gdnf Ghr Gja5 Gla Gm12610 Gper1 Gpr37l1 Gpsm1 Guca2b Gucy1a1 Hlb10 Hlb12 Hlb13
hlb15 Hlb27 Hlb39 Hlb40 Hlb426 hlb54 Hlb59 Hlb60 Hlb66 Hlb68 hlb72 Hlb73 Hlb75 Hlb76 Hnrnpa1 Hprt1 Hras Hsd11b2 Ido1 Idua Ier3 Igf1 Ighmbp2 Il10 Inf2
Irs1 Irs2 Kcnj1 Kcnj11 Kcnj8 Kcnk6 Kcnma1 Kcnmb1 Klf3 Klhl3 Lep Lepr Lrig3 Lrrk2 Map3k15 Mir145a Mir503hg Mirc32 Mirc33 Mkks Mpv17 Mus81 Myh11 Ncald Ncf1
Nek8 Nlrp6 Nos1 Nox1 Npas2 Npr3 Nr3c1 Oxsr1 Oxt P2rx1 P2rx4 P2ry14 Pcsk1 Pcsk2 Pde1a Pdgfd Phex Podxl Pomc Ppara Pparg Ppm1l Ppp1r14a Ptger1 Ptger2
Ptgis Ptgs1 Ptgs2 Ptpn11 Ptprc Ramp1 Ramp2 Rcn2 Ren1 Rgs2 Rgs5 Rgsc1051 Rgsc1120 Rgsc1158 Rgsc433 Rgsc569 Rgsc570 Rgsc624 Rgsc665 Rgsc676 Rgsc709 Rgsc793 Rgsc970 Rgsc995 Rora
Scnn1b Sgk1 Sirt3 Slc12a1 Slc12a2 Slc12a3 Slc12a6 Slc2a4 Slc2a8 Slc39a8 Slc4a5 Slc6a18 Slc9a3 Smad6 Spp1 Stk39 Stox1 Strn Tal1 Tgfb1 Thra Tlr5 Tmem218 Tnfrsf1b Trpc6
Umod Uox Vav2 Vav3 Vdr Vgf Vim Wnk1 Wnk3 Wnk4 Wrn Zfp36

Phenotype: abnormal systemic arterial blood pressure
altered tension of the blood within the systemic arteries
Identifier: MP:0000230
Parent terms: is a abnormal cardiovascular system physiology
Child terms with annotated genes: increased systemic arterial blood pressure (178); decreased systemic arterial blood pressure (111); abnormal pulse pressure (5)
